GO term: response to copper ion
Species: Bos taurus
Database: Gene Ontology annotations
Description: Any process that results in a change in state or activity of a cell or an organism (in terms of movement, secretion, enzyme production, gene expression, etc.) as a result of a copper ion stimulus.
Identifier: GO:0046688
Synonyms: response to copper
Parent terms: is a response to metal ion
Child terms with annotated genes: cellular response to copper ion (17); stress response to copper ion (10)
Aspect: biological process
Evidence codes: IEA electronic annotation; ISS sequence or structural similarity

Genes annotated directly (3):
- ATP7B (ATPase copper transporting beta): involved in, IEA
- IL1A (interleukin 1 alpha): involved in, ISS
- LOXL2 (lysyl oxidase like 2): involved in, IEA; ISS

Further genes annotated to more specific terms (17):
A0AAF6YHR7 AQP1 AQP2 DAXX HSF1 LOC101907769 LOC613358 MT1A MT2A MT3 MTNR1A P55942 P55943 PARK7 PRND PRNP SNCA
